Abnormal cranial suture/fontanelle morphology
Homo sapiens, Human Phenotype Ontology gene annotations

Any abnormality of the fontanelles (the regions covered by a thick membrane that normally ossify in the first two years of life) or the cranial sutures (the fibrous joints in which the articulating bones or cartilages of the skull are connected by sutural ligaments).

Identifier: HP:0000235
Synonyms: Abnormality of the fontanelles or cranial sutures
Parent terms: is a Abnormal skull morphology
Child terms with annotated genes: Abnormal fontanelle morphology (222); Abnormality of cranial sutures (411)
Further genes annotated only to more specific terms: 503

Genes with this phenotype in their diseases (6):
- CCDC22 (CCC complex scaffolding subunit CCDC22): 3C syndrome (ORPHA:7, very frequent)
- CHD6 (chromodomain helicase DNA binding protein 6): Hallermann-Streiff syndrome (ORPHA:2108, frequent)
- DPYSL5 (dihydropyrimidinase like 5): 3C syndrome (ORPHA:7, very frequent)
- TBC1D7 (TBC1 domain family member 7): Isolated megalencephaly (ORPHA:2477, very frequent)
- VPS35L (VPS35 endosomal protein sorting factor like): 3C syndrome (ORPHA:7, very frequent)
- WASHC5 (WASH complex subunit 5): 3C syndrome (ORPHA:7, very frequent)
